congenital myasthenic syndrome 7
Danio rerio, Alliance of Genome Resources disease annotations

A congenital myasthenic syndrome characterized by autosomal dominant inheritance of presynaptic defects with onset of symptoms in early childhood that has material basis in heterozygous mutation in the SYT2 gene on chromosome 1q32.

Identifier: DOID:0110659
Synonyms: CMS7; congenital myasthenic syndrome 7 presynaptic; congenital presynaptic myasthenic syndrome with or without motor neuropathy; MYSPC
Parent terms: is a autosomal dominant disease; is a congenital myasthenic syndrome
Evidence codes: IEA electronic annotation

Associated genes (5):
- syt1a (synaptotagmin Ia): implicated via orthology, IEA based on Syt1 (Dme)
- syt1b (synaptotagmin Ib): implicated via orthology, IEA based on Syt1 (Dme)
- syt2a (synaptotagmin IIa): implicated via orthology, IEA based on SYT2 (Hsa), Syt1 (Dme)
- syt5a (synaptotagmin Va): implicated via orthology, IEA based on Syt1 (Dme)
- syt8 (synaptotagmin VIII): implicated via orthology, IEA based on Syt1 (Dme)
